Organism: Drosophila melanogaster
Source: Gene Ontology annotations
Aspect: biological process
Evidence codes: IMP mutant phenotype

Genes annotated directly (5):
- Abd-B (Abdominal B): involved in, IMP PMID:15893978
- dac (dachshund): involved in, IMP PMID:11290302
- dpp (decapentaplegic): involved in, IMP PMID:11290302
- ix (intersex): involved in, IMP PMID:26174668
- wg (wingless): involved in, IMP PMID:11290302; IMP PMID:15893978

GO term: genital disc sexually dimorphic development
The sex-specific patterns of primoridia growth and differentiation in the genital imaginal disc. The anal primordium of the genital disc develops in both sexes, but depending on the genetic sex gives rise to either male or female analia. Depending on the genetic sex, only one of the two genital primordia develop. In females the female genital primordium develops and gives rise to the female genitalia whereas the male primordium is repressed. Conversely, in males the male genital primordium develops and gives rise to the male genitalia whereas the female genital primordium is repressed.
Identifier: GO:0035263
Parent terms: is a developmental process involved in reproduction; is a multicellular organismal reproductive process; part of sex differentiation; part of genital disc development
